# TG(22:5(4Z,7Z,10Z,13Z,16Z)/15:0/20:5(5Z,8Z,11Z,14Z,17Z))

Organism: Homo sapiens
Source: Harmonizome dataset HMDB Metabolites of Enzymes
Set type: metabolite
Association: protein-metabolite associations by manual literature curation
Measurement: association by literature curation

Genes (34):
APOA1, APOA4, APOA5, APOB, APOC3, APOE, CD36, CEL, CES1, CETP, CPT1A, CPT1B, CPT2, DGAT1, DGAT2, LIPA, LIPC, LIPE, LIPF, LIPG, LPL, MGLL, MOGAT1, MOGAT2, MOGAT3,
MTTP, P4HB, PLB1, PNLIP, PNLIPRP1, PNLIPRP2, PNPLA3, PNPLA4, SLC27A1

Link: http://www.hmdb.ca/metabolites/HMDB54921
